hypokinesia
Homo sapiens, Harmonizome dataset HPO Gene-Disease Associations

Abnormally diminished motor activity. In contrast to paralysis, hypokinesia is not characterized by a lack of motor strength, but rather by a poverty of movement. The typical habitual movements (e.g., folding the arms, crossing the legs) are reduced in frequency. (Human Phenotype Ontology, HP_0002375)

Link: http://compbio.charite.de/hpoweb/showterm?id=HP:0002375
Set type: phenotype
Association: gene-phenotype associations by mapping disease genes to disease phenotypes
Measurement: association by data aggregation

Genes (11):
AIFM1, ATP13A2, GBA1, GFM1, GLRA1, LAMP2, MRPS16, MTM1, PDE8B, SLC52A2, TH
